homocystinuria-megaloblastic anemia cblE type
Homo sapiens, Alliance of Genome Resources disease annotations

An amino acid metabolic disorder characterized by failure of cells to incorporate methyltetrahydrofolate into methionine and somewhat variable features that include delayed psychomotor development, hypotonia, megaloblastic anemia, homocystinuria, and hypomethioninemia that has material basis in homozygous or compound heterozygous mutation in the MTRR gene on chromosome 5p15.31.

Identifier: DOID:0112255
Synonyms: functional methionine synthase deficiency type cblE; HMAE; HOMOCYSTINURIA-MEGALOBLASTIC ANEMIA, cblE COMPLEMENTATION TYPE; homocystinuria-megaloblastic anemia due to defect in cobalamin metabolism, cblE complementation type; Methylcobalamin Deficiency, CblE Type; Vitamin B12-Responsive Homocystinuria, CblE Type
Parent terms: is a autosomal recessive disease; is a Homocystinuria-Megaloblastic Anemia
Evidence codes: IAGP association of genotype and phenotype

Associated genes (1):
- MTRR (5-methyltetrahydrofolate-homocysteine methyltransferase reductase): implicated, IAGP
